Compound: COMPOUND 13R [PMID: 23639540]
Species: Homo sapiens
Database: DGIdb

Targets (6):
- ACVR1B (activin A receptor type 1B): inhibitor; GuideToPharmacology
- ACVR1 (activin A receptor type 1): inhibitor; GuideToPharmacology
- TGFBR1 (transforming growth factor beta receptor 1): inhibitor; GuideToPharmacology
- BMPR1A (bone morphogenetic protein receptor type 1A): inhibitor; GuideToPharmacology
- ACVRL1 (activin A receptor like type 1): inhibitor; GuideToPharmacology
- BMPR1B (bone morphogenetic protein receptor type 1B): inhibitor; GuideToPharmacology
